Organism: Homo sapiens
Source: Harmonizome dataset Klijn et al., Nat. Biotechnol., 2015 Cell Line Gene Expression Profiles
Set type: cell line
Association: gene-cell line associations by differential expression of gene across cell lines
Measurement: gene expression by RNA-seq

High expression (1017):
PDCD10, SCO2, INO80C, TYMP, SLAIN2, MYNN, COMMD2, SLC33A1, DHRS1, COMMD8, SLC25A28, EXD3, NIPSNAP3A, ESRRA, TNFSF10, ATP10D, RNF13, NIPAL1, BAK1, MED27, PSMB7, IL20RB, TSPO, DSG2, CHMP5,
NDFIP2, BAD, TMEM165, IFI27, SELENOT, PRDX5, NADSYN1, TGM1, DNAJC19, IFI27L1, S100A2, COL17A1, GLTP, NDUFB5, ACTL6A, FZD6, CARD19, MRPL41, MRPL47, MED30, NFXL1, ABITRAM, FADD, FGF11, AGTRAP,
CCDC87, KCNK7, BICD2, SH3GLB2, MFN1, GSTP1, AQP3, C1orf74, TOR1B, EIF2A, SFN, ZDHHC13, DCUN1D1, RPL35, IFI27L2, TMEM79, NUDT22, APOBEC3A, CIMAP1B, LAMC2, FXR1, AGAP11, SLC31A2, TXN, FAT2,
PTRH1, TRADD, LPAR6, TMEM250, B2M, OCIAD2, ZDHHC12, TIPARP-AS1, NAA20, HLA-F, ATP5MK, CDH3, SLC71A2, RAP2B, UBE2B, MAN1B1, DNAJC25-GNG10, GALNT1, LYPD3, COXFA4L3, TRAPPC8, KLF7, TMEM50A, DUOX1, LRRC8A,
EIF5A2, RIOK3, ATP11B, JMJD7, MXD1, GNA15, GPR68, YEATS2, SIAH2, BMAL2, MOCOS, REEP3, KREMEN2, ARHGEF4, DOLPP1, MIGA2, MIB2, SERP1, JUNB, NRARP, UBAC1, TOR1A, TVP23B, KCTD11, ANXA1,
ITGA6, PIK3IP1, DUSP11, LTO1, PRKCI, ZBTB43, IFT80, CDK7, F3, PROM2, ARL4D, KPNA4, ELOB, BID, NMD3, LDAF1, MIR1307, HPS3, COMMD6, ISG15, TPGS2, NDUFS4, NDRG1, ERP44, RBX1,
KLC3, COXFA4L2, ARTN, SNX3, TBL1XR1, LOC100287290, PTK6, LHB, PIK3CA, HMOX2, TM2D1, STAP2, HLA-C, TBC1D23, CSTB, RBM18, DHCR7, B3GNT5, ITPKC, CCNL1, RPL7A, HLA-E, NAPRT, TRMT112, ATP5IF1,
RPL35A, CCDC24, FXYD3, COQ4, MR1, PAK6, SSNA1, DHRS7, MACROD1, GNG10, DPP7, TXNDC17, TMEM216, NTMT1, MOB3C, RSRC1, ALOX12, OASL, JADE2, ADIRF-AS1, ELP2, NDUFS8, DENND2C, C18ORF21, PYCARD-AS1,
PGAM1, PSMD9, CSNK1A1, CTTN, SLC2A9, IFITM3, BCL2L2, DSE, MED31, ARPC5L, FADS3, PTAFR, RPL27, GYG1, SEC62, FEM1B, MZT2B, ATG5, ADIRF, SDC4, STARD5, CKS2, EDF1, TIPARP, CGAS,
SOD2, TRAPPC3, TXNDC9, DDX60, IL15RA, JMJD7-PLA2G4B, OCIAD1, NDUFAF2, DYNLL1, PHC3, RRAS, YIPF4, NELFB, HERC6, COX8A, TRUB2, SPTLC1, FAM174A, MT1X, NDUFB7, PTGS1, STX5, PYCARD, TMEM134, NUP50-DT,
AK1, NECAP2, ZC3H12A, C10orf55, SLC71A1, GALNT18, SH3BP1, IFITM1, OSTF1, DYNLT1, ARHGEF37, TMEM141, NAB1, MRPL13, ETV7, ARPC2, RIN2, TOP6BL, IRF7, OTUB1, EMC4, GUK1, PRRG4, IQCJ-SCHIP1, UBXN1,
NDUFS7, SDHAF2, HLA-F-AS1, ST6GALNAC6, BBLN, ZNF271P, IFI6, SCHIP1, CFAP251, ANKRD65, SOX15, CAV2, LY6K, NMB, TMEM203, PLAU, ATP6V1G1, MORC3, HSD17B1, RPL8, RPRD1A, MICAL2, KATNBL1, ASB6, HSPB1,
FPGS, NMRK1, FAU, SAMD9, RAET1G, ANAPC11, MNAT1, TYW5, MIR22, MYO1B, ULBP2, LAMP3, NAGS, PPP1R26, NECTIN4, RHBDL2, MRPL50, MRPL14, CLDND1, DEDD2, POLR2K, TMBIM1, LOC100288181, UBA6, SUGT1,
C22orf23, GALNT3, SELENOW, SEC61B, GAS6, COX6A1, RPS6KB2, GPR107, IFNGR1, S1PR5, FRYL, WRAP73, FBXW5, ITM2B, GMPS, PPM1J, CAGE1, MIR611, SLFN5, PSMA6, IL4R, PPFIA1, RPL11, TPT1, EIF4A2,
PLCH2, EFNA1, CAB39, UCHL3, AGPAT2, CLN5, DLK2, RPL26, ADK, PAQR7, MTLN, TM4SF19-DYNLT2B, FBXO2, VPS29, RPS29, TMEM35B, SCPEP1, CCNDBP1, ELMO3, IPPK, CDK9, CCDC17, RASIP1, ANKRD13D, SFT2D1,
ERO1A, SLC15A3, ZFAND6, SNX14, OAS3, MOB2, CD82, CEBPD, NCAPH2, CEPT1, PRXL2C, SURF4, MEAK7, LRRC8E, OPTN, UBQLN1, ADCK5, ARF5, FRRS1, BLOC1S2, LOC100507033, TEF, ARL9, COX7A2, RIGI,
CRAT, TRIM16, THSD1, GFM2, IL1RAP, SNORD36A, MRPL49, LTB4R, PEDS1, BTBD10, MFSD1, EML2, TMEM87A, LTB4R2, DRC9, FBXO6, CCNC, LOC100129034, AK8, RNF181, WDR97, PROCR, CORO2A, EFHD2, IL10RB,
PPP4R4, DPH7, ECT2, SRP14, RNF19B, GLRX3, CLDN1, M1AP, HLA-B, ADAM8, C4orf36, ARRDC1, PLCXD2, MRPS18C, TAP1, ABHD13, TINF2, PPP1CA, PTK7, RNF149, CLTB, WASHC3, KCNK6, SSH3, SAT1,
MT1E, TMEM258, PLEKHF1, IRF9, COX4I1, EMC9, TM4SF19, KYAT1, RPL30, SAMD8, POLR2G, PLEKHG5, GIPC1, IFIT1, DAB2IP, OAS2, MIR210HG, CCS, NEDD8, TMEM51, SH2D5, LY6E, S100A14, PLEK2, RAPGEFL1,
TXNDC12, SSR3, HSPE1, PLCB3, IFIT3, HSD17B6, CIAO2B, PARP12, TINAGL1, PERP, MIR570, B3GAT3, TP53TG1, PTPA, CLMB, GBP3, VSIR, CNIH4, UNC50, ENKUR, RPL12, DGKA, FEZ1, TMEM59, PHF5A,
TTC14, EFNB1, TRIM22, ARRDC1-AS1, SP100, ZNF133, ARL6IP6, NDUFA8, PODNL1, DUSP7, HSPE1-MOB4, HMGN2P46, TDRD7, A4GALT, TBC1D2, SERPINB1, PHF11, CORO1B, MMRN2, PMM1, RN7SL2, LAMB3, N4BP1, NPTN, SURF2,
TASP1, ALOX12B, STX6, DMKN, DDIT4, NDUFB8, BOLA2, DHX58, ENTPD3, RABGGTA, COL27A1, RLIG1, TRAPPC13, C9orf78, PIM3, GLUD1, ZDHHC18, LOC646626, BNIPL, TM4SF1, SQOR, TPST2, INPP5E, ESPN, TMEM9B,
MROH6, UBL5, ZFAND1, UBAC2, OAS1, TGFA, LIMK2, LOC100130987, COX7C, MDS2, SDF2, OTUD1, UBE2F, RPL31, CELSR1, PITPNM1, ICAM5, KIAA1328, DNAJB1, STOML1, TMTC3, SLIRP, PML, IGFBP6, PFDN4,
RETREG3, TPRG1L, LRSAM1, CA9, SEMA4B, COX7B, ZNF24, LRRC57, H2BC4, STOM, TSTD1, ZNF114, SELENOF, VPS28, AIP, DRAM2, RPP25L, GTF2F2, TMEM242, IFI35, PCYT1A, RGS20, ARRDC4, PLEKHG3, TRAF2,
COX6C, VAV2, SLC39A6, ADSS1, CD58, HPSE, ROGDI, TMEM138, ZNF639, NEDD8-MDP1, IFIT2, MPG, LRFN4, MAPKBP1, TMEM40, TMEM101, GPR108, CHIC2, F11R, GPR180, STPG1, COX16, MITD1, HPS6, SNRPD2,
SLC9A1, ORMDL2, ATL2, C1orf116, HTATIP2, ADCY7, NCF2, BLZF1, SYNJ2BP-COX16, DPM1, MSMO1, UCK1, GREP1, FGFR3, ATP6V0B, C1RL, TOR4A, MIEF2, CHCHD1, ZNF385A, ZAN, DCTN3, HELZ2, PLD2, CD47,
MRPL18, CTSV, PSMD5, ADPRS, MAPKAP1, CLDN7, FABP5, PROSER2, BLVRB, PPCS, STK16, C9orf85, WNT4, RND3, TNFRSF12A, MRPS15, TNFRSF18, EBP, ARPC3, TIPE1, C9orf163, RXRA, DRAP1, PPP4C, NGFR,
RALGDS, MAP2K1, DLG1-AS1, OLFML2A, TBC1D10A, ATXN3, COX5B, GPC1, DNAJC25, TMEM107, SLC27A4, TCIRG1, DDR1, PLSCR1, ENDOG, ANO1, NDUFB9, CYB5R1, UQCC2, SCD5, MX2, EPPK1, NDUFAF5, TNFRSF6B, ACTR10,
SUSD6, ZER1, TMEM223, TMEM91, PKN3, NDUFB6, IFT43, SERTAD1, IRF5, UQCR11, CORO6, FRMD8, MRPL11, MIR23AHG, CLIP4, DGUOK, VMA22, PITX1, PKP3, WDR5, KCTD12, UQCC3, TMSB10, CREB1, PC,
NCOA7, GFOD1, MX1, CYSRT1, RAB38, CYB561A3, IFIT5, PRNP, CHMP3, CRYBG2, GRAMD4, TNFRSF25, CFAP53, MREG, SLC12A6, QNG1, PCMT1, APTX, CLTRN, PEF1, FUT1, INKA1, LOC100506411, SNRPG, ST6GALNAC2,
LAMTOR5, IFNGR2, SERINC2, ASS1, ATP6V1D, ERAP2, SDCBP2, FBXO8, HCP5, TMEM132A, RABL6, UQCRH, ACSS2, CTNNBIP1, ISG20, ABI1, C1orf52, SNX6, GPN1, MAST4, UBAP1, MT2A, GANC, SMUG1, CD9,
RAET1E-AS1, MKNK2, TRAF3IP2, ABTB1, MINK1, LOC100129781, KCP, MRPL21, ZNF484, TMED7-TICAM2, PAOX, LSM6, SOX7, MBNL1-AS1, RNF103-CHMP3, LOC730081, GRN, FAM131A, NINJ1, LINC00115, MRPS18A, MIR22HG, LRRC75B, BORA, LRP11,
ZCCHC10, ZBTB34, SLC35D2, RPS27A, ATP5F1C, RPS6KA4, PIGV, TVP23C-CDRT4, TTBK2, COQ3, TRIM7, CDRT4, CHRNE, ZBTB32, MICOS10-NBL1, EHBP1L1, GRTP1, SACK1G, NBL1, TTLL11, CATSPER2P1, ETHE1, PSMB1, PLGRKT, PPIE,
KLHL2, LOC100507546, PISD, ALG2, DPY30, TPD52L2, TRMT11, GTPBP2, ANO9, NBR2, USP15, NMU, GTF3C5, SREK1IP1, NFKBIA, YWHAZ, MAFF, ALS2CL, PLA2G4B, DEF8, TMEM44, LOC100506476, DLG1, RHBDF2, SLC2A12,
NDUFV1, ZFAND2B, ST6GALNAC4, OAZ1, ZFYVE21, NDUFA11, AFAP1L2, DENND10P1, HACD2, SURF1, DQX1, GLE1, FLJ23867, DTX2, BNIP3, SIVA1, MICA, RPS15A, WNT2B, PSMB8-AS1, PARP9, LITATS1, PSMC6, IER3, AIG1,
RHOV, CKS1B, SLC6A9, CIB1, ST20-MTHFS, MRPL28, CD68, GNB4, ZNHIT3, CYC1, SLC71A3P, CNFN, SLC5A10, HYAL1, MOB1A, LOC100130547, SBNO2, DNASE2, GM2A, RAD9A, OPLAH, GNB1L, TSPAN1, BACH1, FBXO36,
STON2, ANXA3, C1R, PPP1R26-AS1, MTHFS, CDKN2D, NECTIN1, NDUFAB1, SELENOH, ROMO1, MICALL1, NIPAL3, CYP27B1, UGCG, NPC2, TSG101, CRLF3, PHPT1, TP53I13, MBOAT2, NAP1L4, CETN3, S100A11, FAHD2B, LAMA3,
C14orf119, REXO4, RARG, HAS3, BCL10, GHITM, TNFAIP3, GLIPR1L1, UBE2W, TNFAIP8, CARD14, JAG2, OIP5-AS1, MANBAL, CXCL16, C17orf107, NLRP1, H2AC7, SPHK1, ACTR6, ADAM15, TRIM69, ACTRT3, CHPF, PSMA5,
VMP1, DYNC2I2, RNF144B, AANAT, VEGFA, PEX13, MPLKIP, DCUN1D4, SNORA31, VAMP8, CTSH, DSP, ZMYND15, NDUFV2, GRIN1, HBEGF, ATAD1, RAB10, PTPDC1, PHLDA3, TFAP2E, FBLIM1, FGD6, COA8, SLC9D1,
TRAF3IP3, PTGES2, B3GALT4, AUP1, GPR157, MRI1, LOC100128130, TMEM54, TMEM14C, TSPAN10, PTGFRN, MPZL1, SLC16A1-AS1, ZHX1-C8orf76, TMED7, MZT1, CDH26, SLC38A5, SEC14L2, SNX11, PTBP3, KIAA2013, CCDC88B, TMEM14B, POLE4,
DERA, YIPF2, IER5L, NOP10, KREMEN1, UQCRQ, CFB, PITPNB, TYSND1, PPP1R13L, SIRPB2, PSMA2, TLL2, H2AC6, THAP9-AS1, PMPCA, SEC16B

Low expression (575):
ZNF519, NOL10, FAM86C1P, STARD3NL, CTBP1-DT, GAR1, RDH14, TATDN2, UBE4A, NT5C1B-RDH14, ZNF875, DPAGT1, NSF, DCAF1, SNRNP200, RNF214, EMSY, TRIM24, XPC, PDS5A, SMARCAD1, FAM193A, TOP2B, TRRAP, UBTF,
NBAS, DDX6, DDX1, KIDINS220, ZNF680, HNRNPAB, SF3B4, C2CD3, DDX41, IPO4, MAML1, KMT2A, KAT7, ZNF675, ALG8, UTP20, CPSF3, INTS4, TRAPPC12, C19orf44, ZNF607, PCM1, HNRNPU, SRRT, ZNF91,
SIK2, CCDC13, RNF121, IP6K1, KDM3B, TEX261, LRFN1, DDX10, RAF1, FAM86EP, FAF2, UVRAG, AMIGO1, BRPF1, STK36, UBQLN4, GEMIN5, RYBP, ACTR8, DHX57, DZIP3, MED17, ZNF585A, QRICH1, LINC01278,
FECH, ZKSCAN2, LOC100127974, DHX30, NPAT, ATXN2, NT5DC3, ATRIP, MEPCE, ZNF329, C1QTNF3-AMACR, SAFB2, RSF1, ZNF445, DDX46, ZMYM3, ZNF529, CANX, DHX9, SAP130, LARP1, E2F6, SMARCC1, SNX27, RNASEH1-DT,
VPS11, ACAA2, RBM15B, AMACR, SF3A1, DHX40, MKRN2, RFX7, ZNF160, SMC1A, RNF40, GAL3ST3, RFC1, PPM1D, ELAVL1, ZNF175, ZNF738, LOC100507306, RNASEH1, CLPB, CTCF, MT-TS1, TAF3, BCLAF1, ZNF253,
SETD1A, EIF5B, KAT6B, ZNF407, HCFC1, CDK13, GPATCH4, IL17RB, DCP1B, RAD18, SETD2, HTATSF1, USP19, KPNB1, ZNF14, KAT6A, SEC23IP, SKA3, YLPM1, RUFY1, PHOX2A, FOXRED2, DCP1A, PHF14, MORC2,
SCAMP5, TBC1D5, LCORL, TCEAL8, NR2C2, GCN1, TBC1D1, THRAP3, GK, PUM2, ARCN1, ZNF239, IPO5P1, RC3H1, NUCLEOLIN, CASS4, PPP1R10, ZNF563, MPHOSPH10, HNRNPL, NPRL2, ZNF444, LOC100507437, SUPT6H, R3HDM1,
AIMP2, RMDN2, TTC3, ASTN2, NEK4, NOP14-AS1, LOC90784, HNRNPM, SRSF6, CDV3, STAG1, SVIP, GPS2, ZNF808, CACNB4, WDR82, MED12, ANKRD28, E2F1, GINS4, MTR, INPPL1, SMARCC2, GPAT4, CEP295,
E2F3, BCOR, NHP2, MSTO1, WDR6, ASXL1, SLC25A38, HIRIP3, ATIC, TRIM28, TCTA, METTL1, SAFB, DNAH14, ZNF202, MAP3K12, TBCK, PRKDC, TADA2B, CBLL1, MADD, PTPN11, RRM2, LOC100129148, ZBTB49,
CHERP, CCNB3, PAF1, EHMT2, G6PC3, NPRL3, ALG9, RRP15, RNF169, THUMPD3, SCAF8, SHQ1, POLR1A, IPO9, SETMAR, DHX37, CEP112, ARHGEF9, SLC35A4, SPAG16, WDR7, FTSJ3, AGO1, WNK1, SLC12A5,
NOP14, BBS5, CFAP68, SNPH, BRPF3, PPM1H, ZNF701, LOC731605, SCAF4, VARS1, FAM168A, LOC100128416, PTPRG, ZBTB9, NELFA, UPRT, ZNF616, NOSTRIN, SLC5A6, ZNF585B, NARS1, ONECUT2, PRPF8, NCOA5, XPO4,
USP36, PRKAR2B, FUS, MRE11, NCAPD3, FBXW11, SON, FIZ1, TRNT1, CHEK1, CHN2, HTT, BCL9, USP42, URB2, PBRM1, EPRS1, UBAP2L, PHF12, UBP1, USP34, TPI1P2, SFPQ, ZNF709, AASDHPPT,
SF3B3, BPTF, POLA1, MT-TH, ARRB1, SIN3A, EIF3CL, ZNF93, DNMT1, ZNF578, RPRD2, TIMELESS, POGZ, GAK, AQP11, BABAM2, EIF3A, CYB561D2, FAM184A, DNAJC30, SRCAP, ABCF1, TP53BP1, NBEA, ZNF777,
ROCK2, BOD1L1, STX18, DHX15, ZBTB10, PGRMC2, DGKD, RP9, RHOBTB2, CCAR2, FAM222A, ALKBH8, INTS9, ACACB, TFPT, LUC7L2, RPTOR, NXF1, CRIPAK, PRR3, GNAT2, KANSL3, APBB1, ACAD8, ITFG2,
SCARNA22, CCDC174, SPATA13, TBCD, IFT122, MSANTD2, CPAP, RBPJ, RAVER1, LETM1, IQSEC1, CYP2U1, CTR9, CHD4, DDIAS, MT-TG, C2orf72, HNRNPA2B1, RANBP2, GRB10, JADE1, GNL3L, GMPPB, IFT88, SH3BP5,
RNF26, PTPN23, CPPED1, DLAT, EXO1, HPCAL1, LRRC37A4P, DKC1, SRPRA, TNRC6B, SPAG5-AS1, LRTOMT, ZNF850, LARS2, UBFD1, SH3BGRL, IARS1, METTL13, USP7, PAAF1, PATZ1, SUPT5H, PI4KA, TPR, ZW10,
HAUS3, THAP12, CSTF1, ADNP2, DROSHA, ADCK1, FANCD2OS, NUMA1, CRYBB2P1, PAPSS1, MAPK1IP1L, HIGD2A, LOC100506127, ADD1, HNRNPH1, SUGP1, PP2D1, ILF3, VPS52, NFRKB, TSEN2, CCAR1, LINC01963, SCAP, MT-TW,
LANCL2, C4orf46, PPP2R1B, SRSF8, GALNT12, SCMH1, FCHSD2, MXD3, SPDYE3, ZNF433, SIRAL1, MSH6, POLD3, LTV1, DDX56, RNF123, FANCD2, INTS15, XPO7, PDE12, L3MBTL2, CHPT1, IKZF4, TYW1, SNHG33,
LINC01061, C2CD2L, NSRP1, ZBTB21, EPC2, SLC37A4, UTP14A, ZNF346, LOC286367, SEC24B, CAD, DDX3X, GLCCI1, CNOT3, LIG3, SFXN1, SFMBT1, RBM6, ATPSCKMT, RRP12, COPG1, ODC1, GDPD5, ATP1A3, MACROD2,
ZPR1, ZNF83, EEIG2, RIMKLA, CNNM3, KCTD6, ZNF174, SNRK, DCAF4L1, RPAP1, MCM3, MICU2, FGFBP3, PIK3R4, MAPK9, KLHL41, DALRD3, CENPF, PRPF6, PIK3R3, SRBD1, RRS1, HNRNPUL1, TGFBR3, LRRC37A3,
PLCL2, TXNL4A, FRY, TSPYL2, CDON, GEN1, XYLB, POGK, PELP1, ZFP30, TLN1, TACC3, RBM25, HEATR1, DIS3L2, ZKSCAN5, PALM2AKAP2, DENND5B, FBXW8, BEND3, SBNO1, CNOT4, SGO1, CLSPN, CNOT6,
UTP25, ACHE, SMG9, RAB5A, BAG6, MGRN1, ZNF566, PPIG, CASP2, BRCC3, NONO, SPCS2P4, PCLO, ZNF317, ERGIC1, THOC2, PCF11, LINC01465, RAPGEF2, WDCP, HCG25, ACRV1, NKAPD1, ZBED3-AS1, CAPN7,
CLASP2, RNF4, DDX42, TOE1, CDK12, LMCD1, ZNF442, CAMK2N2, MT-ATP6, ZNF625-ZNF20, LOC644936, SYCP3, CLTC, APPL2, DOCK11, TSNAXIP1, UBE2D4, ATF5, LRRC46, UBTD2, IK, VPS26B, PIGM, N4BP2, TMEM33

Gene list: BICR 22
cell line derived from upper aerodigestive tract (Cancer Cell Line Encyclopedia)
